Budd-Chiari syndrome
Drosophila melanogaster, Alliance of Genome Resources disease annotations

A hepatic vascular disease that is characterized by a spectrum of disease states, including anatomic abnormalities and hypercoagulable disorders, resulting in hepatic venous outflow occlusion.

Identifier: DOID:11512
Synonyms: BDCHS; Chiari's syndrome; Chiaris syndrome; Chiari syndrome; hepatic vein thrombosis; hepatic venous outflow obstruction
Parent terms: is a syndrome; is a hepatic vascular disease; is a Venous Thrombosis
Evidence codes: IEA electronic annotation

Associated genes (2):
- hop (hopscotch): implicated via orthology, IEA based on JAK2 (Hsa)
- CG7560 (uncharacterized protein): implicated via orthology, IEA based on MTHFR (Hsa)
